Organism: Homo sapiens
Source: ChEA3, Enrichr query co-occurrence library
Content: the 300 genes that most often appear with the factor in gene lists submitted for enrichment analysis

Co-occurring genes (292):
IKZF3, CD5, STAT4, CD6, LY9, IKZF1, PRKCB, CD8A, SLAMF1, ITGAL, BCL11B, SAMD3, ITK, THEMIS, IRF8, CCR7, RIPOR2, CARD11, GPR183, ZAP70, SLAMF6, CD2, BACH2, SLAMF7, TXK,
IL7R, KIF21B, RASGRP1, FCMR, CXCL10, PTPN22, IL2RB, PYHIN1, TAGAP, IL2RA, GZMK, CCR6, PPP1R16B, KCNA3, CD96, FCRL3, RGS18, LCK, IL12RB2, TRPM2, TNFSF8, SCML4, CXCR5, CD3E, GZMA,
IL18RAP, UBASH3A, CD48, CD69, EOMES, CD226, TESPA1, GPR18, JAKMIP1, CD244, PRF1, DOCK10, TBX21, PTPRC, PRDM1, PTGER4, TENT5C, KLRB1, INPP5D, CAMTA1, CST7, BIRC3, TRAT1, NCOA3, RORA,
GBP5, EGR2, ARL4C, FCRLA, SH2D1A, NELL2, BTLA, TRAF3IP3, SEPSECS, TIGIT, FOSL2, CD3D, SMIM29, MS4A2, RUNX3, CD28, ETS1, TNFAIP3, EDN3, APOBEC3G, STAT1, DOCK9, SMAD7, FASLG, GPR171,
ICOS, GZMB, TBC1D10C, LAX1, SMAD3, CD27, PXDN, CCL5, CD247, SP140, MAP4K1, P2RY10, CACNA1I, EGR1, RORC, CD84, CD3G, IRF1, EPHA4, IL18R1, HCK, ARHGAP30, FYB1, CAMK4, TOX,
PRXL2A, SLC15A3, IFNG, LILRB1, SELL, TGFBR3, GZMH, SMPD3, SKAP1, NLRC3, GFI1, MMP9, FOS, SEC14L2, ZNF365, BLK, SLC8A1, SIRPG, IL21R, RASGRP2, PRKCQ, FOXO1, CD40LG, MYO1F, PLCL1,
TNFRSF9, LSP1, ABCB1, PSMB9, MRTFA, FERMT3, LRIG1, CTSW, HECA, SAMD9L, NKG7, IL10RA, NFATC2, PHACTR2, CACNA1A, DPP4, CD8B, ICAM1, SH2D2A, S1PR5, RASAL3, FCGR2A, ZBP1, CCND2, SPOCK2,
GPR65, TRIB1, CBX7, LEF1, SNX20, LCP2, FCGR2B, BANK1, CCR2, SLC26A4, ITGA4, IL16, RSPO3, PLEK, CTSZ, PLCH2, CCDC88B, HOOK1, TRAF3, CREM, SYNE1, KLF12, SCN3A, CHD6, CD180,
CELF2, BSN, BCL9L, CXCR3, PREX1, ARHGAP45, MAN1A1, SBK1, CREB5, LILRB4, VSIG2, CD7, LRRN3, LTB, JAZF1, GPRIN3, FGFR1, KCNH4, RGS9BP, CD52, HOPX, GIMAP7, KLRD1, RGS14, TUBB1,
PDE4A, ICAM5, TRANK1, IPCEF1, ITGB2, PTGS2, CCL2, CCR5, CD37, APOBEC3H, CTLA4, DUSP2, IRF4, HELZ2, CXCR4, SYTL2, PDE3B, IL6ST, ARHGEF3, SIDT1, HHAT, RGS1, CD79B, ARHGAP15, GIMAP4,
CD79A, CXCR6, PIM2, ARID5B, WDFY4, SOCS1, LPXN, CXCL8, ITM2C, PFKFB3, ASIC2, MYT1L, AOAH, APBB1IP, PRKCH, MPEG1, CACNA1E, SLC12A5, S100A10, AKNA, FYN, ICAM3, CYTH4, RASSF2, DNPEP,
BCL2, KCNQ2, SYT11, MCOLN2, GIMAP6, CPEB4, XAF1, DOK6, OTULINL, IFIH1, GPR19, PCDHB16, MAP3K8, RHOH, DPYSL2, DOK3, TMEM200A

Transcription factor: ZNF831 (zinc finger protein 831)
